Organism: Homo sapiens
Source: Harmonizome dataset Reactome Pathways 2024
Set type: pathway
Association: protein-pathway associations from curated pathways
Measurement: association by literature curation

Genes (70):
ECT2, ARHGDIG, CAV1, PREX1, DAAM1, OPHN1, TFRC, VANGL1, MCF2L, RACGAP1, RTKN, SNAP23, SOWAHC, STK10, MCF2, VAV2, ARHGEF2, RHPN2, STARD8, ROCK1, TJP2, ARHGAP21, MYO9B, STARD13, DIAPH3,
JUP, BCR, FLOT2, SLK, ARHGEF3, PKN2, ARHGAP32, CAVIN1, ARHGAP1, FLOT1, PCDH7, MYO9A, PKN1, RHOB, ARHGEF17, NET1, ARHGEF25, MCAM, DEPDC1B, ACTC1, STOM, DIAPH1, PIK3R2, ARHGEF5, PIK3R1,
ARHGEF1, PKN3, ARHGAP35, ARHGEF28, ARHGEF11, VAMP3, ARHGAP39, ARHGEF10L, ROCK2, AKAP13, ANLN, ARHGEF12, ARHGEF10, ARHGAP26, ARHGAP5, ABR, CIT, ERBIN, IQGAP3, DLC1

Gene list: RHOB GTPase cycle
Link: https://reactome.org/PathwayBrowser/#/R-HSA-9013026
